Organism: Homo sapiens
Source: GenCC gene-disease validity submissions

Genes (4):
- BRWD1 (bromodomain and WD repeat domain containing 1): limited (autosomal dominant, ClinGen) PMID:25613900 PMID:26301565
- LRRC8A (leucine rich repeat containing 8 VRAC subunit A): limited (autosomal dominant, ClinGen) PMID:14660746 PMID:24752297
- POU2AF1 (POU class 2 homeobox associating factor 1): limited (autosomal recessive, ClinGen) PMID:7859290 PMID:8849727; moderate (autosomal recessive, PanelApp Australia) PMID:33571536
- TNFSF13 (TNF superfamily member 13): limited (autosomal recessive, PanelApp Australia) PMID:32298700

Disease: agammaglobulinemia
Identifier: MONDO:0015977
